fructose 1,6-bisphosphate 1-phosphatase activity
Arabidopsis thaliana, Gene Ontology annotations

Catalysis of the reaction: D-fructose 1,6-bisphosphate + H2O = D-fructose 6-phosphate + phosphate.

Identifier: GO:0042132
Parent terms: is a sugar-phosphatase activity
Aspect: molecular function
Evidence codes: IBA biological aspect of ancestor; IDA direct assay; IEA electronic annotation; IMP mutant phenotype

Genes annotated directly (4):
- AT5G64380 (Inositol monophosphatase family protein): enables, IEA; IBA
- FBP (Inositol monophosphatase family protein): enables, IDA PMID:21253566; IEA; IBA
- HCEF1 (high cyclic electron flow 1): enables, IMP PMID:15448173; IEA; IBA
- SBPASE (sedoheptulose-bisphosphatase): enables, IBA
